# 527 min post first-cleavage Ce

Organism: Caenorhabditis elegans
Source: WormBase development annotations

The time period encompassing the 527th minute post first cleavage at 20 Centigrade with respect to Sulston's lineage tree.

Genes expressed at this stage: WBPaper00040986 (56):
alr-1 ama-1 attf-4 C25D7.10 C50F7.5 cdc-5L ceh-16 ceh-21 ceh-41 ceh-43 ceh-6 cep-1 cnd-1 dhhc-10 die-1 dsl-1 egl-27 egl-5 elt-1 elt-6 eor-1 F21D5.9 fkh-4 gadr-1 ges-1
glp-1 lin-26 lin-39 lsy-27 mab-5 madf-10 mnm-2 moe-3 myrf-2 nfyb-1 nhr-171 nhr-23 nhr-25 nhr-49 nhr-68 nhr-69 pal-1 pgp-3 pha-4 R144.3 rad-54.L2 rbm-26 saeg-2 sdz-28 sup-37
swsn-7 tbx-8 tps-2 ttx-3 unc-130 zip-8

Identifier: WBls:0000638
Parent terms: is a occurrent; is a C. elegans life stage occurring during 3-fold embryo; part of 3-fold embryo Ce
